# glycosylphosphatidylinositol-N-acetylglucosaminyltransferase (GPI-GnT) complex

Organism: Nakaseomyces glabratus CBS 138
Source: Gene Ontology annotations
Aspect: cellular component
Evidence codes: IEA electronic annotation

An enzyme complex that catalyzes the transfer of GlcNAc from UDP-GlcNAc to an acceptor phosphatidylinositol, the first step in the production of GPI anchors for cell surface proteins. The complex contains PIG-A, PIG-C, PIG-H, PIG-Q, PIG-P, and DPM2 in human, and Eri1p, Gpi1p, Gpi2p, Gpi15p, Gpi19p, and Spt14p in budding yeast.

Genes annotated directly (1):
- CAGL0F03597g: part of, IEA

Identifier: GO:0000506
Synonyms: GPI-GlcNAc transferase complex; GPI-GnT complex; GPI-N-acetylglucosaminyltransferase complex
Parent terms: is a membrane protein complex; is a endoplasmic reticulum protein-containing complex; is a transferase complex; part of endoplasmic reticulum membrane
